GO term: protein localization to microtubule plus-end
Species: Danio rerio
Database: Gene Ontology annotations
Description: A process in which a protein is transported to, or maintained in, a location at a microtubule plus-end.
Identifier: GO:1904825
Synonyms: protein localisation to microtubule plus-end
Parent terms: is a protein localization to microtubule end
Aspect: biological process
Evidence codes: IBA biological aspect of ancestor

Genes annotated directly (2):
- gas2l1 (growth arrest specific 2 like 1): involved in, IBA
- gas2l2 (growth arrest specific 2 like 2): involved in, IBA
